Organism: Homo sapiens
Source: GTRD 20.06
Method: at least one ChIP-seq meta-cluster of the factor in the promoter, -1000 to +100 bp from the transcription start site

Bound genes (18):
ZMYM3, KMT2A, ATF3, ANAPC7, PITPNM3, ENSG00000225978, MED15P9, ENSG00000221031, GOLM2, NR2F1-AS1, GPR85, EPCIP-AS1, CRYBB2, KRTAP9-6, LINC00114, BRWD3, PAXBP1, ENSG00000274915

Factor: ERCC8 (ERCC excision repair 8, CSA ubiquitin ligase complex subunit)
